MP:0001970 abnormal pain threshold
Mus musculus, Enrichr library MGI Mammalian Phenotype 2017

Set type: genes associated with a phenotype

Genes (29):
- Adamts5 (ADAM metallopeptidase with thrombospondin type 1 motif 5)
- Aspa (aspartoacylase)
- Bambi (BMP and activin membrane-bound inhibitor)
- Dlg4 (discs large MAGUK scaffold protein 4)
- F2rl1 (F2R like trypsin receptor 1)
- Hcn1 (hyperpolarization activated cyclic nucleotide gated potassium channel 1)
- Ifngr1 (interferon gamma receptor 1)
- Lep (leptin)
- Lpar5 (lysophosphatidic acid receptor 5)
- Mc1r (melanocortin 1 receptor)
- MINOS1-NBL1
- Mmp24 (matrix metallopeptidase 24)
- Ntrk1 (neurotrophic tyrosine kinase, receptor, type 1)
- Oprk1 (opioid receptor, kappa 1)
- Oprm1 (opioid receptor, mu 1)
- P2rx7 (purinergic receptor P2X, ligand-gated ion channel, 7)
- Prkcg (protein kinase C, gamma)
- Ptgds (prostaglandin D2 synthase (brain))
- Ptger1 (prostaglandin E receptor 1 (subtype EP1))
- Ptger3 (prostaglandin E receptor 3 (subtype EP3))
- Ptges (prostaglandin E synthase)
- Scn10a (sodium channel, voltage-gated, type X, alpha)
- Scn11a (sodium channel, voltage-gated, type XI, alpha)
- Slc17a6 (solute carrier family 17 (sodium-dependent inorganic phosphate cotransporter), member 6)
- Tac1 (tachykinin 1)
- Tacr1 (tachykinin receptor 1)
- THUMPD3-AS1
- Trpm8 (transient receptor potential cation channel, subfamily M, member 8)
- Trpv4 (transient receptor potential cation channel, subfamily V, member 4)
